FOXD4L3 (forkhead box D4 like 3)
Homo sapiens, ChEA3 tissue library, lung

Content: genes co-expressed with the factor in samples of this tissue

Co-expressed genes (300):
TXNP3, CASP3P1, DNAJA1P5, RP1-6P5.2, RP11-44N21.2, AVP, H3P38, RP11-259P15.1, AC097533.1, RSL24D1P11, PGAM4P1, RP11-1029M24.4, KRT18P66, RPL38P4, AC111155.1, RP11-265G8.3, RPS20P35, RPS20P4, SUMO2P7, AC002310.13, CTC-232P5.4, RP11-64K12.1, CTD-2086L14.1, SETP2, FOXD4L4,
RPS15AP24, RP13-977J11.5, RPS12P27, EEF1GP4, RPL36AP40, RPL9P5, KLRF2, HINT1P1, RP11-7F17.1, TECRP2, RP4-758J24.4, OXT, RP11-57C19.2, AL049758.2, RP11-130L8.3, RP11-452K20.1, RPL37P15, H2AZP1, RPL23AP23, SLC25A5P8, RP4-590F24.1, HS6ST1P1, RP5-1106E3.1, C16orf96, RP11-598P20.3,
RP5-837I24.5, RP11-677M14.6, RP11-344L21.1, TRAJ54, KRT18P55, ENPP7P3, PRUNE1P1, SINHCAFP1, CLEC9A, KRT18P7, TIMM17BP1, TVP23BP1, HMSD, AC009362.2, RP1-96H9.5, SLC25A5P5, RP11-950K24.2, TRAJ5, C19orf67, AC010095.6, CDC42P1, AC016753.1, SDR16C6P, OPCML, LSM3P3,
KRT18P8, AC008753.3, RPL7AP60, RP11-113A11.1, LDHBP2, TXNP4, SNX5P1, EEF1GP8, HNRNPCP6, RP11-298A10.2, RP11-229M1.2, AC005255.3, TRBJ2-3, RP11-555K12.2, RPLP1P13, AC007969.4, COX17P1, AC016629.7, AC017104.4, CTD-2666L21.2, FMO4, MREGP1, RP1-101K10.4, RP4-597N16.1, GGTLC2,
RP11-106M7.4, TRGJ1, TRGJ2, CH17-260O16.1, TRBJ2-4, HMGB1P37, RP11-416L21.2, HMGB3P10, AP001331.1, ZNF285BP, OR2H5P, RP1-22N22.1, ATP5MC2P4, RP4-800G7.1, ZNF322P1, RP4-612B18.3, LRIT3, EIF4BP6, RP11-872D17.8, ADAT3, AC016894.1, RP11-155G14.5, TRAJ10, GAPDHP46, RP11-465B22.3,
DCAF4L1, RPL34P6, CTD-3148I10.9, RPS27P15, RP11-333A23.1, SDAD1P1, RPS2P28, PHB1P6, RP13-15M17.1, POU4F3, RP11-302B13.1, TMEM121, VPS35P1, SPMIP10, H2BP6, KRT8P48, RP11-197B12.1, PDCL3P3, TRBJ1-3, RP11-10L12.2, RP11-163E9.1, AC006033.22, PHB1P5, RP11-673E1.3, SLC25A5P1,
AK4P5, ERFE, RP11-51L5.5, RP11-167N24.3, HMGN1P13, FLT3, RP11-66N11.6, RP11-618N24.1, PNOC, FOXD4L6, GAL3ST2, AC090286.2, DASS-397D15.5, SRRM5, ANKRD37, RP11-569A2.2, RP11-336N8.3, FOXD4L1, ZNF304, AP002530.2, RPS12P23, RPS15AP36, RP11-122G18.7, PRAMEF1, RP11-630I5.1,
RP11-104D3.2, ZNF519P4, RP4-738P11.4, ZKSCAN8P2, AC138645.1, FDPSP8, RPL3P1, CD79B, PARP4P1, RPL19P1, RP11-244H3.4, PRCD, KRT8P36, VHLL, DDX28, RPS26P11, IP6K1, AC117947.1, RP11-344P13.3, EEF1B2P1, PPIAP15, RPSAP4, HNRNPCP1, TEX22, FRS3,
GS1-304P7.1, EIF4A1P2, PIWIL3, TRIM39, TMEM183AP1, FAAH2, RP1-130H16.18, NAP1L1P3, RP11-447H19.2, CACNA2D4, DBIP2, GOLGA8IP, RPL3P7, PLEKHN1, RP5-1099C19.2, RP3-423B22.5, PABPC1P1, RP11-382J24.2, ZNF581, TLDC2, RP11-734C14.2, RP11-25I15.1, RPS20P14, TBC1D10A, RP11-1021O19.2,
CENPL, HOXD13, RP11-79P5.10, TRBJ2-6, TRBJ2-2P, SYN1, ZNF398, RP11-480N24.4, RP11-478C6.2, RP11-262D11.2, RPL5P8, CLCP2, XCL1, RPL18AP7, ENPP7P1, RPL21P134, MRPL40P1, RP11-325P15.1, ZNF776, PSMD8P1, GLYAT, CFL1P8, TNFRSF18, TUBB2B, NPM1P5,
RPL13P12, RP1-95L4.3, RAB28P5, GPR62, SH2B2, RPL10P1, RP11-565J7.1, HK2P1, ALDOC, GS1-304P7.2, RP11-23J18.1, RP11-9D8.1, NPM1P32, RPL17P22, GPR84, TRBJ2-1, EIF5AP4, RPL21P4, GAPDHP42, AP002414.1, DHX40P1, CSTF2T, RPL9P3, KRT8P45, RP11-38J22.2,
RP11-324J13.1, RP11-546B8.5, TRBJ1-5, DCAF12L1, RPL21P40, RP11-420H19.3, STK24P1, PARD6A, IGHVII-44-3, RP11-488L18.6, GS1-21A4.2, CSF2, CCNE1, SLC25A18P1, FBXO42, OR11M1P, SMIM24, RPL21P17, SH3BGR, RPL7P24, RP11-170M17.2, AC019097.7, GAPDHP32, CCL19, TPT1P9
